GO term: U12-type spliceosomal complex
Species: Homo sapiens
Database: Gene Ontology annotations
Description: Any spliceosomal complex that forms during the splicing of a messenger RNA primary transcript to excise an intron; the series of U12-type spliceosomal complexes is involved in the splicing of the majority of introns that contain atypical AT-AC terminal dinucleotides, as well as other non-canonical introns. The entire splice site signal, not just the terminal dinucleotides, is involved in determining which spliceosome utilizes the site.
Identifier: GO:0005689
Synonyms: minor (U12-type) spliceosomal complex; minor spliceosomal complex
Parent terms: is a spliceosomal complex
Child terms with annotated genes: U12-type precatalytic spliceosome (35); U12-type catalytic step 2 spliceosome (38)
Aspect: cellular component
Evidence codes: IBA biological aspect of ancestor; IDA direct assay; IEA electronic annotation; IPI physical interaction

Genes annotated directly (28):
- DHX15 (DEAH-box helicase 15): part of, IDA PMID:15146077
- LSM7 (LSM7 homolog, U6 small nuclear RNA and mRNA degradation associated): part of, IBA
- PDCD7 (programmed cell death 7): part of, IDA PMID:15146077; IPI PMID:39809272; IBA
- PHF5A (PHD finger protein 5A): part of, IDA PMID:15146077; IPI PMID:39809272
- RBM41 (RNA binding motif protein 41): part of, IBA
- RNPC3 (RNA binding region (RNP1, RRM) containing 3): part of, IDA PMID:15146077; IBA
- SCNM1 (sodium channel modifier 1): part of, IPI PMID:39809272
- SF3B1 (splicing factor 3b subunit 1): part of, IDA PMID:15146077; IDA PMID:27720643; IPI PMID:39809272; IBA
- SF3B2 (splicing factor 3b subunit 2): part of, IDA PMID:15146077; IPI PMID:39809272; IBA
- SF3B3 (splicing factor 3b subunit 3): part of, IDA PMID:15146077; IPI PMID:39809272
- SF3B4 (splicing factor 3b subunit 4): part of, IDA PMID:15146077; IPI PMID:39809272
- SF3B5 (splicing factor 3b subunit 5): part of, IDA PMID:15146077; IPI PMID:39809272
- SF3B6 (splicing factor 3b subunit 6): part of, IDA PMID:15146077; IPI PMID:39809272
- SNRNP25 (small nuclear ribonucleoprotein U11/U12 subunit 25): part of, IDA PMID:15146077; IPI PMID:39809272; IBA
- SNRNP35 (small nuclear ribonucleoprotein U11/U12 subunit 35): part of, IDA PMID:15146077; IPI PMID:39809272; IBA
- SNRNP48 (small nuclear ribonucleoprotein U11/U12 subunit 48): part of, IDA PMID:15146077; IPI PMID:39809272; IBA
- SNRPB (small nuclear ribonucleoprotein polypeptides B and B1): part of, IDA PMID:15146077; IPI PMID:39809272
- SNRPD1 (small nuclear ribonucleoprotein D1 polypeptide): part of, IDA PMID:15146077; IPI PMID:39809272
- SNRPD2 (small nuclear ribonucleoprotein D2 polypeptide): part of, IDA PMID:15146077; IPI PMID:39809272; IEA
- SNRPD3 (small nuclear ribonucleoprotein D3 polypeptide): part of, IDA PMID:15146077; IPI PMID:39809272
- SNRPE (small nuclear ribonucleoprotein polypeptide E): part of, IDA PMID:15146077; IPI PMID:39809272
- SNRPF (small nuclear ribonucleoprotein polypeptide F): part of, IDA PMID:15146077; IPI PMID:39809272
- SNRPG (small nuclear ribonucleoprotein polypeptide G): part of, IDA PMID:15146077; IPI PMID:39809272; IBA
- SNRPGP15 (small nuclear ribonucleoprotein polypeptide G pseudogene 15): part of, IBA
- YBX1 (Y-box binding protein 1): part of, IDA PMID:15146077
- ZCRB1 (zinc finger CCHC-type and RNA binding motif containing 1): part of, IDA PMID:15146077; IEA; IBA
- ZMAT5 (zinc finger matrin-type 5): part of, IDA PMID:15146077; IPI PMID:39809272; IBA
- ZRSR2 (zinc finger CCCH-type, RNA binding motif and serine/arginine rich 2): part of, IDA PMID:15146077; IDA PMID:21041408

Further genes annotated to more specific terms (34):
GPKOW, CRIPT, TXNL4B, SART1, BUD13, DHX16, PRP4K, USP39, PRPF31, SRRM2, PLRG1, SRRM1, CWC22, CWC15, CENATAC, CWC27, RBMX2, RNF113A, SNU13, SNRNP40, PPIL2, CRNKL1, PRPF8, EFTUD2, SNIP1,
ARMC7, PRPF4, SNW1, DDX23, CDC5L, RBM48, PRPF6, SNRNP200, PRPF3
